Gene list: Corneal dystrophy Fuchs endothelial 1
Species: Homo sapiens
Database: Enrichr library Rare Diseases AutoRIF ARCHS4 Predictions
Set type: genes associated with a disease
Resource: https://amp.pharm.mssm.edu/geneshot/

Genes (200):
DAPK3, SLC39A13, SH3PXD2A, CNOT12, CD248, TNS2, MYL9, SELENON, TIMP2, IGFBP7, PLOD1, KIRREL1, C1S, H6PD, RPS6KA2, LIMS2, CDH11, CUEDC1, MAPKAPK2, MARVELD1, PXDC1, RAB11FIP5, TMEM63B, MMP2, TLN1,
LOXL1, TFE3, NFE2L1, FKBP10, COPZ2, PLXNB2, LAMA2, COL3A1, MAP4, NIBAN2, STEAP3, DAB2, PTPRM, MYH9, CRTAP, CHPF, SERPINH1, LAMC1, TPM4, EPAS1, TAGLN, FRMD6, EPB41L2, FAM20C, ADAM9,
TBC1D2B, CD151, CLMP, NBL1, MFGE8, TPM2, CDC42EP1, TGFBR2, CKAP4, SDF4, MYO1C, SPARC, CYBRD1, TNS3, MXRA8, COL12A1, VASN, PLEKHM2, CYB5R3, GSN, PDGFRB, EPHX1, PARVA, MRC2, RCN3,
ITGB1, MMP14, LOX, ANGPTL2, PLXND1, GNG12, PXDN, SPSB1, SASH1, COL5A2, ARHGEF17, LTBP2, INF2, TRIP10, TAOK2, COL6A2, FBLN5, COL4A2, RRBP1, EHD2, LAMB1, CD81, SYDE1, SSC5D, BCAR1,
PCOLCE, CTNNA1, CCDC80, ADGRA2, MXRA7, TUBB6, SNX33, HEG1, ITGB5, GAS6, ADAMTS2, SLC39A7, NUCB1, RHOC, EXT2, TRAM2, MGAT1, ANXA5, COL5A1, HTRA1, FKBP9, GPC1, CYFIP1, SNX9, SORBS3,
ACTN1, CHPF2, BGN, CRIM1, FBN1, IGFBP4, ZC3H7B, LAMP1, LOXL2, FBLN2, TSPAN4, FSTL1, ANO6, NID1, EFEMP2, COL6A1, ZBTB47, CAVIN1, HDLBP, COL6A3, NTN4, EVC, COL1A1, LRRC32, ZDHHC5,
NDST1, ARHGAP31, POFUT2, EMILIN1, RRAS, CTIF, SLC4A2, KANK2, NAGLU, CLIC4, LGALS1, SLC12A4, KIF1C, LAMA4, LRP1, CALD1, PALM2AKAP2, FN1, ABL1, SH3PXD2B, PRRX1, TMBIM1, MYOF, SMTN, MAP3K6,
MRGPRF, ISLR, COL16A1, CYTH3, SHC1, TNS1, BOK, LAMB2, GALNT2, SEC61A1, ENG, WDR1, BMP1, ZCCHC24, JCAD, CDC42BPB, C1R, CAPNS1, TSPAN9, SRPX, DDR2, LMNA, SCARF2, PHLDB1, SURF4
